hematopoietic stem cell homeostasis
Canis lupus familiaris, Gene Ontology annotations

Any biological process involved in the maintenance of the steady-state number of hematopoietic stem cells within a population of cells.

Identifier: GO:0061484
Parent terms: is a homeostasis of number of cells
Aspect: biological process
Evidence codes: IEA electronic annotation

Genes annotated directly (2):
- UBAP2 (ubiquitin associated protein 2): involved in, IEA
- ZNHIT1 (zinc finger HIT-type containing 1): involved in, IEA
